microRNA: hsa-miR-106b
Species: Homo sapiens
Database: miRecords validated targets

Validated targets (4):
- CDKN1A (cyclin dependent kinase inhibitor 1A): PMID 19422085
- E2F1 (E2F transcription factor 1): PMID 19486339
- ITCH (itchy E3 ubiquitin protein ligase): PMID 19096009
- TAF6L (TATA-box binding protein associated factor 6 like): PMID 18728182
